PCNA complex
Arabidopsis thaliana, Gene Ontology annotations

A protein complex composed of three identical PCNA monomers, each comprising two similar domains, which are joined in a head-to-tail arrangement to form a homotrimer. Forms a ring-like structure in solution, with a central hole sufficiently large to accommodate the double helix of DNA. Originally characterized as a DNA sliding clamp for replicative DNA polymerases and as an essential component of the replisome, and has also been shown to be involved in other processes including Okazaki fragment processing, DNA repair, translesion DNA synthesis, DNA methylation, chromatin remodeling and cell cycle regulation.

Identifier: GO:0043626
Synonyms: PCNA homotrimer; proliferating cell nuclear antigen complex
Parent terms: is a DNA polymerase processivity factor complex; is a nuclear protein-containing complex
Aspect: cellular component
Evidence codes: IBA biological aspect of ancestor

Genes annotated directly (2):
- PCNA1 (proliferating cellular nuclear antigen 1): part of, IBA
- PCNA2 (proliferating cell nuclear antigen 2): part of, IBA
